NACA2
Homo sapiens, Harmonizome dataset Pathway Commons Protein-Protein Interactions

nascent polypeptide-associated complex alpha subunit 2.  (NCBI Entrez Gene Database, 342538)

Link: http://www.ncbi.nlm.nih.gov/gene/342538
Set type: interacting protein
Association: protein-protein associations from low-throughput or high-throughput protein-protein interaction data
Measurement: association by data aggregation

Genes (14):
- BTF3 (basic transcription factor 3)
- BTF3L4 (basic transcription factor 3 like 4)
- CDH2 (cadherin 2)
- CDK2 (cyclin dependent kinase 2)
- NACA (nascent polypeptide associated complex subunit alpha)
- RPL23 (ribosomal protein L23)
- RPL32 (ribosomal protein L32)
- RPS13 (ribosomal protein S13)
- RPS21 (ribosomal protein S21)
- RPS25 (ribosomal protein S25)
- SUMO1 (small ubiquitin like modifier 1)
- TUFM (Tu translation elongation factor, mitochondrial)
- UBC (ubiquitin C)
- VCP (valosin containing protein)
